spine synapse (GO:0106033)
Rattus norvegicus, miEAA, GO Annotations indirect mature

microRNAs (1):
rno-miR-181a-5p
